Structure: respiratory system smooth muscle
Species: Mus musculus
Database: Alliance of Genome Resources curated wild-type expression
Identifier: EMAPA:35734
Parent terms: is a smooth muscle tissue; is a respiratory system muscle
Child terms with annotated genes: trachea smooth muscle (12); alveolus smooth muscle (1); bronchus smooth muscle (8)
Aspect: anatomical structure

Genes expressed here (14):
- Npnt (nephronectin): (TS24, RNA in situ) PMID:11546798
- Fbn2 (fibrillin 2): (TS24, RNA in situ) PMID:7744963
- Fbn1 (fibrillin 1): (TS24, RNA in situ) PMID:7744963
- Myh11 (myosin, heavy polypeptide 11, smooth muscle): (TS28, knock-in reporter) PMID:33356387
- Tgfbr2 (transforming growth factor, beta receptor II): (TS24, immunohistochemistry) PMID:9879710
- Rras2 (RAS oncogene related 2): (TS28, knock-in reporter) PMID:22535521
- Itga9 (integrin alpha 9): (TS24, immunohistochemistry) PMID:22654117
- Zfp260 (zinc finger protein 260): (TS28, immunohistochemistry) PMID:16166646
- Tgfbr1 (transforming growth factor, beta receptor I): (TS24, immunohistochemistry) PMID:9879710
- Acta2 (actin alpha 2, smooth muscle, aorta): (TS26, immunohistochemistry) PMID:22917924; (TS26, immunohistochemistry) PMID:10706142; 2 more
- Svep1 (sushi, von Willebrand factor type A, EGF and pentraxin domain containing 1): (TS24, immunohistochemistry) PMID:22654117
- Tagln (transgelin): (TS26, RNA in situ) PMID:9119112
- Gata5 (GATA binding protein 5): (TS26, RNA in situ) PMID:9119112
- Smad4 (SMAD family member 4): (TS28, immunohistochemistry) PMID:17823941

Further genes annotated to more specific terms (19):
- Abhd2 (abhydrolase domain containing 2)
- Arhgef12 (Rho guanine nucleotide exchange factor 12)
- Axl (AXL receptor tyrosine kinase)
- B3galt2 (UDP-Gal:betaGlcNAc beta 1,3-galactosyltransferase, polypeptide 2)
- Cacng4 (calcium channel, voltage-dependent, gamma subunit 4)
- Col11a1 (collagen, type XI, alpha 1)
- Cxcl12 (C-X-C motif chemokine ligand 12)
- Efemp2 (epidermal growth factor-containing fibulin-like extracellular matrix protein 2)
- Grik5 (glutamate receptor, ionotropic, kainate 5 (gamma 2))
- Heyl (hairy/enhancer-of-split related with YRPW motif-like)
- Hnrnph1 (heterogeneous nuclear ribonucleoprotein H1)
- Mmp17 (matrix metallopeptidase 17)
- Mylk (myosin, light polypeptide kinase)
- Nkx6-1 (NK6 homeobox 1)
- Smad1 (SMAD family member 1)
- Tgfbi (transforming growth factor, beta induced)
- Tnc (tenascin C)
- Tnnt3 (troponin T3, skeletal, fast)
- Zfpm2 (zinc finger protein, multitype 2)
